Curated Gene Ontology annotations of one organism
Evidence codes: EXP inferred from experiment; ISS sequence or structural similarity; TAS traceable author statement

bone mineralization (biological process, GO:0030282)
- bglap (Osteocalcin): involved in, TAS PMID:14668966

cellular response to insulin stimulus (biological process, GO:0032869)
- bglap: involved in, ISS

glucose homeostasis (biological process, GO:0042593)
- bglap: involved in, ISS

negative regulation of bone development (biological process, GO:1903011)
- bglap: involved in, ISS

type B pancreatic cell proliferation (biological process, GO:0044342)
- bglap: involved in, ISS

hormone activity (molecular function, GO:0005179)
- bglap: enables, ISS

structural constituent of bone (molecular function, GO:0008147)
- bglap: enables, ISS

extracellular matrix (cellular component, GO:0031012)
- bglap: located in, TAS PMID:14668966

extracellular region (cellular component, GO:0005576)
- bglap: located in, EXP PMID:14668966

Organism: Halobatrachus didactylus
